Organism: Homo sapiens
Source: Harmonizome dataset PFOCR Pathway Figure Associations 2023
Set type: pathway

Genes (13):
ADK, TAL2, PURA, THRB, THRA, TYR, GYPE, MAL, CIT, MET, ACP3, INHA, PURB

Set: PMC2367054__F5
Uncovering Genes with Divergent mRNA-Protein Dynamics in Streptomyces coelicolor (Pathway Figure Optical Character Recognition, )
Study: PMC2367054
Link: https://pfocr.wikipathways.org/figures/PMC2367054__F5.html
